A2780
Homo sapiens, Harmonizome dataset CCLE Cell Line Gene Mutation Profiles

Human ovarian carcinoma cell line. (BRENDA Tissue and Enzyme Source Ontology, BTO_0002549)

Set type: cell line
Association: gene-cell line associations by mutation of gene in cell line
Measurement: gene mutation by hybrid capture sequencing

Genes (123):
ACACA, ADAM28, ADGRG4, AKAP12, AKAP9, ALPK1, ARID1A, ASPH, ASPSCR1, BCL2L2, BCR, BIRC6, BRAF, BRD2, CD160, CDK11B, CDK6, CEP43, CHL1, CLTCL1, CNTN6, COQ8A, CSMD3, CSNK1G3, CYLD,
DAPK1, EIF3A, EIF4E, EPHA6, EPHB3, EPHB4, EPHB6, EPS15, ETV1, FGFR3, FLI1, FMN2, FN1, GPHN, GRIA3, HIF1A, HIP1, HNF1A, HSP90B1, IKZF1, IL1RAP, ILK, INHBA, INPP5D, LAMA1,
LMNA, LRP1, MAF, MAML3, MAP2K1, MAP3K1, MAP3K14, MAP3K5, MAP4K4, MAPK10, MAX, MCM3AP-AS1, MECOM, MIEN1, MLKL, MSH6, NCAM1, NIPBL, NOTCH1, NOTCH3, NOTCH4, NPR1, NR1H2, NRBP1, NUAK2,
PAX3, PBX1, PDE4DIP, PDGFRA, PDK4, PEAK1, PGR, PIK3CA, PIM1, PKN2, PLCG1, PLK3, PNCK, PRKDC, PRKG1, PTCH2, PTEN, PTK2, PXDN, RASA3, RBBP8, RBPJ, RECQL4, RGL2, RGL4,
ROBO2, SIK2, SMARCA4, SOX2, STK31, TACC3, TAOK3, TEC, TFRC, THBS3, TMEM123, TNFRSF10B, TNFRSF18, TP63, TRPM6, TSC2, TTN, TUFT1, UBE3B, UNC13C, UNC79, VEGFC, VPS13B
